# D-Thyroxine

Organism: Homo sapiens
Source: DSigDB
Evidence: approved drug, PubChem bioassay activity

Targets (4):
- CYP1A2 (cytochrome P450 family 1 subfamily A member 2)
- CYP2C9 (cytochrome P450 family 2 subfamily C member 9): Potency 6.3096 uM
- THRA (thyroid hormone receptor alpha)
- THRB (thyroid hormone receptor beta)
